Gene list: increased immature b cell number
Species: Mus musculus (genes given as human orthologs)
Database: Harmonizome dataset MPO Gene-Phenotype Associations
Description: greater number of the cells of the B lymphocyte lineage that have undergone VDJ rearrangement of the heavy chain and V-J rearrangement of the light chain; these cells express IgM on the cell surface but have not yet been selected for self-reactivity (Mammalian Phenotype Ontology, MP_0008214)
Link: http://www.informatics.jax.org/searches/Phat.cgi?id=MP:0008214
Set type: phenotype
Association: gene-phenotype associations from phenotyping studies of knockout mice
Measurement: association by various assays depending on phenotype

Genes (36):
AKAP13 AR BACH2 BCL2 BCL2L11 BMF BTK CD36 CD69 CD72 CD74 CD79A DEF6 DLK1 EPS15 FAS FLI1 GNRH1 HSD17B11 IGKC IRF8 KLHL6 MS4A1 NFKB2 NFKBIA
PLCG2 PRKCD PTPN22 PTPRC RAG1 RAG2 TNFRSF11B TNFRSF13B TNFSF13B TRAF3IP2 VAV1
